NCAPD2
Homo sapiens, miEAA, miRTarBase mature

microRNAs (42):
hsa-miR-4438, hsa-miR-130a-3p, hsa-miR-106a-3p, hsa-miR-106b-5p, hsa-miR-130b-3p, hsa-miR-186-5p, hsa-miR-504-3p, hsa-miR-615-3p, hsa-miR-92b-3p, hsa-miR-1303, hsa-miR-7151-3p, hsa-miR-3681-3p, hsa-miR-20b-5p, hsa-miR-93-3p, hsa-miR-449b-3p, hsa-miR-17-5p, hsa-miR-222-3p, hsa-miR-3620-3p, hsa-miR-4295, hsa-miR-519d-3p, hsa-let-7b-5p, hsa-miR-8070, hsa-miR-371b-3p, hsa-miR-3135b, hsa-miR-320e,
hsa-miR-128-3p, hsa-miR-93-5p, hsa-miR-301b-3p, hsa-miR-155-5p, hsa-miR-331-3p, hsa-miR-193b-3p, hsa-miR-16-5p, hsa-miR-3666, hsa-miR-301a-3p, hsa-miR-3650, hsa-miR-6741-3p, hsa-miR-216a-3p, hsa-miR-122-5p, hsa-miR-484, hsa-miR-454-3p, hsa-miR-20a-5p, hsa-miR-6807-5p
